Organism: Sus scrofa
Source: Gene Ontology annotations
Aspect: molecular function
Evidence codes: IEA electronic annotation

Genes annotated directly: enables, IEA (4):
RTCB, TLN1, NRAP, SORBS3

GO term: vinculin binding
Binding to vinculin, a protein found in muscle, fibroblasts, and epithelial cells that binds actin and appears to mediate attachment of actin filaments to integral proteins of the plasma membrane.
Identifier: GO:0017166
Parent terms: is a cytoskeletal protein binding
